# UDP-glucuronate metabolic process

Organism: Arabidopsis thaliana
Source: Gene Ontology annotations
Aspect: biological process
Evidence codes: IDA direct assay

The chemical reactions and pathways involving UDP-glucuronate, a substance composed of glucuronic acid in glycosidic linkage with uridine diphosphate.

Genes annotated directly (1):
- USP (UDP-sugar pyrophosphorylase): acts upstream of or within, IDA PMID:16757173

Further genes annotated to more specific terms (4):
UDG4 UGD1 UGD2 UGD3

Identifier: GO:0046398
Synonyms: UDP-glucuronate metabolism
Parent terms: is a nucleotide-sugar metabolic process; is a carboxylic acid metabolic process
Child terms with annotated genes: UDP-glucuronate biosynthetic process (4)
